Kinase: PKN2 (protein kinase N2)
Species: Homo sapiens
Database: KEA3, GTEx.coexp library
Content: genes co-expressed with the kinase across GTEx samples

Co-expressed genes (300):
AFDN, CREBZF, LPIN3, MIS18BP1, TMEM87B, LTN1, EIF2B1, FZD6, KRCC1, CTNNA1, SPTLC1, RIPK1, GABPA, ATAD2B, TP53I3, KHNYN, CLINT1, PDS5A, NFAT5, RARS2, DICER1, NIPBL, BRWD3, WDR11, SMARCE1,
SP3, NCK1, LEPROT, EIF3E, NCBP3, PPIL4, NUP54, EXOC1, PPP4R3A, ZNF701, WDR26, TAF1, SCAF8, SYNCRIP, IL13RA1, TIAL1, PRKAA1, PRP4K, DUSP11, VPS13B, GTF3C2, CD164, GNAI3, CHD9, PRPF40A,
PLEKHG6, COPB1, ATP11B, DENND4C, CD2AP, SLC35A3, S100A10, SPICE1, ZZZ3, RALGAPB, ITPRIPL2, QTRT2, BTBD7, PIK3R4, MED23, PTBP3, UHRF2, BTN2A3P, GOLPH3L, MCM9, CREB1, TMX1, RELCH, ZNF224, SEC24B,
SNX33, PGGT1B, HGSNAT, ZNF700, WASHC4, PPIG, MON2, SHPRH, AFF4, NUP160, TMOD3, ARFGEF1, PAN3, CTTNBP2NL, SREK1, SLK, UBE2Q2P1, SNTB2, TWF1, DCLRE1C, PPP4R1, CTDSP2, ZNF823, PSMD5, ACBD3,
SLC30A6, WDR36, SMAD5, CCAR1, HFE, ARNT, COMMD2, DNAJC13, SH3D19, ELK3, FAM91A1, BCLAF1, RBM43, PHACTR4, PBRM1, NPHP3, TRPM7, EEA1, MYSM1, BNIP2, MRE11, ZMYM1, RBM39, SMC5, SPIN4,
ZNF268, FAM120A, SLC38A2, STAT6, SCAF11, PGM2, ARMCX5, WASF2, TLR3, VPS54, ZNF791, LIMA1, AQR, ETAA1, CCNT2, PUM2, TRIP11, CMTR2, CAPN1, HOXA1, SP1, AP3B1, ZC3H11A, SLC25A24, SPG11,
FBXW2, PARP4, TBC1D23, CPNE3, TM9SF3, ANKHD1, DENND6A, PHIP, BIRC6, LTBR, PTBP1, PHC3, MORC3, ZNF430, VPS4B, MFSD1, NCOA2, PIAS3, PRRC1, AMMECR1, FPGT, CTDSPL2, CENPC, GNG12, RNPEP,
SMARCAD1, WRN, KLF8, HEATR5B, MBD2, CDKN2B, TMEM87A, CDK12, PTAR1, ZNF561, RYK, RNF169, QSER1, ZDHHC6, RREB1, CWC22, DHX15, B4GALT4, SCYL2, FCHO2, TAF2, ZNF354B, NFE2L2, LATS1, RBM3,
ZNF655, CAPN2, ZNF562, ERCC5, THOC2, ZSCAN25, FNBP4, MEAK7, ZNF207, COG3, NIBAN2, ZNF426, ZNF468, SEC23IP, MARCHF7, PDCD6IP, TVP23B, NOTCH2, RIOK3, ZNF28, ZNF431, TENT2, MALL, TRIOBP, MTAP,
TNKS2, ELF1, CDK13, ZNF699, TMEM168, SUMF1, SAMD9, MAML1, MTX3, PIGN, STAM2, SEC31A, ZNF300, ACAP2, ANXA2, SON, ARFIP1, ITSN2, ANKRD49, LRIG3, KLF3, CD46, ZNF845, REST, CTNND1,
STAG1, TBC1D2B, ADAT2, TRIM4, STAG2, YAP1, YTHDC2, NONO, MYL12B, LCOR, SF3B1, ZNF12, UBXN4, IQGAP1, SS18, ZC3HAV1L, TDG, ZNF765, SLC30A5, SLTM, SMAGP, XRN1, SHLD2, RCOR1, SENP7,
MYOF, TTC17, IREB2, USP8, BTF3, AP3M1, AKAP9, PPP6R3, VSIG10, ATXN3, GOLGB1, LSM8, INO80D, MED13L, TRIM56, SLC25A43, VANGL1, SLC10A7, ANKRA2, SH2D4A, ELMOD2, DDX3X, MAP3K2, CRYBG1, NOL8
